PD227387
Homo sapiens, Probes & Drugs

Targets (7):
- KMT2A (lysine methyltransferase 2A): biochemical pActivity 4.5
- MEN1 (menin 1): biochemical pActivity 4.5
- HPGD (15-hydroxyprostaglandin dehydrogenase): biochemical pActivity 5.45
- ALOX15 (arachidonate 15-lipoxygenase): biochemical pActivity 4.9
- HSD17B10 (hydroxysteroid 17-beta dehydrogenase 10): biochemical pActivity 5.2
- MAPT (microtubule associated protein tau): biochemical pActivity 4.45
- ALDH1A1 (aldehyde dehydrogenase 1 family member A1): biochemical pActivity 5.5
